# tanycytic ependymoma

Organism: Homo sapiens
Source: Harmonizome dataset DISEASES Text-mining Gene-Disease Association Evidence Scores
Set type: disease
Association: gene-disease associations from automated text-mining of biomedical literature
Measurement: association by text-mining

Genes (9):
- GFAP (glial fibrillary acidic protein)
- NF2 (NF2, moesin-ezrin-radixin like (MERLIN) tumor suppressor)
- OLIG2 (oligodendrocyte transcription factor 2)
- SYP (synaptophysin)
- RBFOX3 (RNA binding fox-1 homolog 3)
- IDH2 (isocitrate dehydrogenase (NADP(+)) 2)
- NES (nestin)
- MEN1 (menin 1)
- CHGA (chromogranin A)
